Organism: Mus musculus
Source: RegNetwork

Targets (925):
1110004F10Rik, 1700066M21Rik, 2310061I04Rik, 2410004B18Rik, 4930550C14Rik, 4933407I18Rik, 4933413J09Rik, Abcb10, Abcc10, Abcc5, Acap2, Actr6, Acvr2a, Acyp2, Adam17, Adam22, Adcyap1, Adipor1, Adrb2, Aff1, Aff4, Agbl2, Agps, AI836003, Aifm3,
Akap6, Akip1, Akr1e1, Akt3, Aktip, Ambn, Amelx, Amfr, Amtn, Angptl1, Ank3, Ankib1, Ankra2, Ankrd12, Ankrd17, Ankrd28, Ankrd40, Anks1b, Apc, Arap3, Arf6, Arfip1, Arhgap21, Arhgef12, Arhgef9,
Arid1b, Arih1, Arl6, Armcx1, Armcx5, Art3, Asah2, Asb15, Ascc2, Ash1l, Astn2, Ate1, Atf1, Atf2, Atp11a, Atp6v1h, Atp8b2, Atrx, Atxn7l3b, Avl9, Axin2, Azi2, Azin1, B3gat1, B3gnt9,
Bacc1, Baz1a, BC031181, BC057022, Bcar1, Bcar3, Bcl7b, Bcor, Bdnf, Bex4, Bhlhe22, Bivm, Blvra, Bmp5, Bmpr2, Bod1l, Bptf, Braf, Brd10, Brinp3, Bsph1, Btbd10, Btf3, Btg4, Btk,
Btla, C330018D20Rik, C77370, Ca2, Cab39, Cacna1d, Cacnb4, Cacng2, Cadm2, Calm1, Calu, Camsap2, Camta1, Casc3, Cblif, Cbx7, Cc2d2a, Ccar1, Ccar2, Ccdc138, Ccdc171, Ccdc30, Ccdc7a, Ccdc85a, Ccl5,
Ccn1, Ccnb3, Ccser1, Cct4, Cd200r1, Cd247, Cd28, Cdc14a, Cdc50a, Cdc73, Cdca4, Cdh11, Cdk13, Cdk19, Cdkl2, Celf2, Celf4, Cenpc1, Cep152, Cep192, Cep55, Cep70, Cep76, Cfap52, Cfap77,
Chia1, Chmp1b, Chordc1, Chst2, Cilk1, Cimip2c, Ckap5, Ckmt2, Clasp1, Clasp2, Clcn3, Cldn25, Cldn7, Clint1, Clock, Clptm1l, Clvs2, Cnksr2, Cnot6, Cnot6l, Cnr1, Cntn1, Cntn3, Col10a1, Col5a1,
Commd2, Copb1, Coprs, Coq10b, Creb1, Crebrf, Crebzf, Cryzl1, Csde1, Csmd1, Csnk1d, Cstdc2, Ctnnd2, Cttnbp2, Cul3, Cx3cl1, Cyfip1, Cyp26a1, Cyria, Dars1, Dazl, Dcaf8, Dclk1, Dcn, Dcp1a,
Dcx, Ddah2, Ddhd1, Ddx1, Ddx3x, Ddx46, Defb25, Dema1, Dgkb, Dhx16, Dhx40, Dio2, Dipk2a, Disp3, Dkk1, Dkk2, Dlk2, Dlx1, Dlx5, Dnaja1, Dnaja4, Dnajc13, Dnajc25, Dntt, Dock11,
Dop1b, Dppa3, Dpy19l1, Dpyd, Dr1, Dtna, Dync1li2, Dynll1, E2f5, E2f8, Ebf3, Ecscr, Eef1e1, Egr4, Eif3e, Eif3j1, Eif4a1, Eif4a2, Eif4b, Eif4e3, Eif5, Eif5a2, Elavl2, Elavl4, Elf1,
Ell2, Elmo1, Elp4, Eml5, Eml6, Ep300, Epc2, Epha7, Eps15, Eras, Erbin, Erlin1, Erlin2, Esco1, Esr1, Exoc6, Ext2, F13b, F3, Fabp1, Faf1, Fam124b, Fam171a1, Fam174a, Fam204a,
Fancd2, Fat3, Fbxo33, Fbxo43, Fbxo45, Fcgr2b, Fen1, Fermt2, Fezf2, Fgf14, Fgf16, Fjx1, Flvcr1, Fmnl2, Fmr1, Fnbp4, Fndc3a, Fosl2, Foxj1, Foxk1, Foxo6, Foxp2, Frmpd4, Fst, Fubp1,
Fyn, Fyttd1, Fzd6, Gabpa, Gabrb3, Gabrg1, Galnt13, Galnt3, Gas2l3, Gcc2, Gemin4, Gid4, Gkap1, Glb1, Glce, Gm6878, Gmds, Gna13, Gnas, Golm2, Golt1b, Got2, Gpatch8, Gpbp1l1, Gpc6,
Gphn, Gpm6a, Gpm6b, Grb14, Gria3, Gria4, Grm3, Grxcr2, Gsk3b, Gskip, Gsr, Gsx2, Gtf2a1, Gtf2e2, Gtf2h4, Gtse1, Hacd2, Hace1, Haus4, Hdac9, Hdhd2, Hells, Herc1, Hif1a, Hivep2,
Hlf, Hmga2, Hnrnpa3, Hnrnpl, Homez, Hoxaas3, Hoxb2, Hoxc4, Hoxd4, Hs3st5, Hsdl2, Hsf1, Htra2, Huwe1, Hycc2, Igf1, Igf2bp1, Igf2bp3, Igfbp2, Igfbp7, Igsf1, Igsf11, Ihh, Ikzf2, Ilrun,
Immp2l, Ina, Inpp5a, Insr, Insyn2b, Ints5, Ip6k2, Ip6k3, Ipo11, Ipo5, Irf9, Isl1, Itgb3bp, Jade1, Jmjd1c, Kank1, Kat2b, Kat6b, Katna1, Kcnc1, Kctd1, Kctd18, Kctd5, Kdm1b, Kdm4c,
Kdm7a, Khdc4, Khdrbs2, Kif14, Kif9, Klf6, Klhdc2, Klhl2, Klhl9, Kmt5b, Kras, Krcc1, Ky, Larp4, Larp4b, Lats1, Lca5, Lce3a, Lcn10, Leng8, Leprot, Lgr4, Lhx9, Lig3, Lin7c,
Lmbrd1, Lpp, Lrfn4, Lrp1, Lrp8, Lrrc3b, Lrrc4, Lrrc4c, Lrriq4, Lrrk2, Lrrtm2, Lrtm2, Lsm14a, Lsm6, Ltbp1, Ltn1, Luc7l, Ly6g6d, Lypla1, Lypla2, Lyset, Lysmd3, Macf1, Mageb16, Magohb,
Map2, Map6, Mapk10, Mapk6, Mapre1, Marchf4, Mark1, Mbd5, Mbnl1, Mbtd1, Mdh1, Mecp2, Med13, Mef2a, Megf10, Mei4, Meikin, Mettl21c, Mga, Mgarp, Mgp, Mia2, Mier1, Mier3, Mitf,
Mkrn2, Mlf1, Mllt10, Mllt3, Mmp20, Mpdz, Mphosph10, Mphosph9, Mreg, Mrpl3, Mrpl49, Msh2, Msh3, Msi2, Msn, Mtfmt, Mtmr4, Mtmr6, Mylk, Myof, N4bp2l1, Naa15, Naa20, Nab2, Naca,
Nampt, Nap1l1, Nbea, Nbeal1, Ncam2, Ncaph, Nck1, Ncoa2, Ncor1, Ndnf, Ndst3, Ndufa12, Nf1, Nfia, Nfib, Nfkbib, Ngdn, Nin, Nipbl, Nipsnap2, Nktr, Nlgn1, Nlk, Nln, Nme4,
Nol11, Nol7, Nolc1, Nop2, Nova1, Npas2, Npas3, Nr0b1, Nr2c2, Nr2f1, Nr3c1, Nrdc, Nrip1, Nrk, Nsd1, Ntf3, Nup107, Nxpe2, Ociad2, Ogfrl1, Orc1, Osbpl1a, Osbpl8, Pabir2, Pabpc1,
Pabpc2, Paip1, Pakap, Palmd, Papss1, Parva, Pcdh10, Pcdh12, Pcdh19, Pcdh20, Pcdha10, Pcdha11, Pcdha12, Pcdha9, Pcdhac1, Pcdhac2, Pcgf1, Pcgf3, Pcgf6, Pclo, Pcm1, Pcp4, Pdia3, Pdia5, Pdik1l,
Pdpk1, Pds5b, Pgam5, Pgr, Phf8, Phip, Pias1, Pias2, Pik3cb, Pik3r4, Pikfyve, Pkia, Pknox1, Plaa, Plac1, Plekha1, Plgrkt, Plppr5, Pnn, Ppa1, Pparg, Ppm1d, Ppm1f, Ppm1k, Ppp1r2,
Ppp1r21, Ppp1r3a, Ppp1r9a, Ppp2r2c, Ppp4r1, Ppp4r3a, Prdm12, Prkacb, Prpf39, Prr32, Psg22, Psma1, Psme3, Ptbp2, Pten, Ptgs1, Pum2, Rab11fip2, Rab12, Rab14, Rab24, Rab2a, Rab33a, Rab39a, Rab6b,
Rab9, Rabgap1l, Rabgef1, Rad21, Raet1d, Ralbp1, Ranbp2, Rap1a, Rasef, Rbbp4, Rbbp8, Rbfox1, Rbm24, Rbm25, Rbm39, Rbmx2, Rc3h2, Rcl1, Rdx, Reln, Rerg, Rev1, Rfx3, Rgcc, Rgs13,
Rgs18, Rgs7bp, Rhobtb1, Ric1, Rictor, Rimklb, Riox2, Rit2, Rmnd5a, Rnase4, Rnf103, Rnf130, Rnf139, Rnf19b, Rnf24, Rnf34, Rock2, Rpgrip1l, Rpl15, Rpp21, Rprd2, Rps27l, Rras2, Rsbn1l, Rsrp1,
Ruvbl2, Rwdd1, Rybp, Ryk, Samtor, Sap30l, Sar1a, Scaf11, Sccpdh, Scfd2, Sclt1, Scn10a, Scp2, Sdc2, Sdc3, Sec23b, Sel1l3, Selenon, Sema3c, Sema3e, Senp5, Senp7, Serf1, Serp1, Setd7,
Setdb2, Sf1, Sfpq, Sgip1, Sgk3, Sh3bp5, Shank2, Shox2, Sim1, Sirt1, Six2, Skap2, Skida1, Slc16a10, Slc17a2, Slc18a1, Slc22a4, Slc25a54, Slc26a3, Slc30a1, Slc33a1, Slc35b3, Slc35f4, Slc4a4, Slc7a14,
Slco5a1, Sln, Smad4, Smarca2, Smim8, Snai2, Snap25, Snca, Snip1, Snn, Snrk, Snrnp70, Snx16, Snx25, Snx27, Snx3, Sos1, Sox11, Sox8, Sox9, Sp3, Sp4, Sp9, Spaca1, Spcs2,
Spdl1, Spmip4, Spns1, Spopl, Spry2, Sptbn1, Sptlc3, Sptssb, Srp54a, Srp54b, Srp54c, Srpk2, Srsf1, Srsf2, Ssbp1, Ssbp2, Sst, St8sia1, Stag2, Stam, Stard13, Stk39, Strc, Stt3b, Stxbp5,
Stxbp5l, Stxbp6, Styx, Sucla2, Svbp, Svep1, Syap1, Syde2, Syncrip, Sypl1, Tacc2, Taf2, Taf4, Taf4b, Tas1r3, Tasor, Tbc1d14, Tbc1d31, Tbcel, Tcf7l1, Tead1, Tent4a, Tes, Tet2, Tex21,
Tfg, Tgds, Tgfbr1, Tgfbrap1, Thoc2, Tia1, Tiam2, Tlk2, Tm9sf1, Tm9sf3, Tmem106b, Tmem11, Tmem123, Tmem151b, Tmem183a, Tmem230, Tmem236, Tmem245, Tmem255a, Tmem94, Tmtc2, Tmtc4, Tmx4, Tnks2, Tnp1,
Tnrc6b, Tob1, Top1, Tor1a, Tpx2, Traf3, Traip, Trhde, Trim2, Trio, Trip12, Trp53bp2, Trp53inp1, Trp63, Trpc7, Trps1, Tsc22d2, Tsg101, Tshz1, Tshz3, Tssk2, Ttbk2, Ttc39c, Ttc8, Tulp4,
Tut4, Tvp23b, Twf1, Uap1, Uba3, Uba7, Ube2n, Ube2v2, Ubfd1, Ubqln2, Ubr2, Ubr3, Ubxn2a, Ubxn2b, Ugt8a, Uhmk1, Uimc1, Usp1, Usp25, Usp38, Usp49, Usp7, Usp9x, Utp11, Uty,
Vcam1, Vdac3, Vps26a, Vps41, Vstm2b, Vsx2, Vti1a, Washc2, Wasl, Wdr19, Wdr26, Wfdc12, Wipf1, Wnk1, Wrap73, Wtap, Xirp2, Xpo1, Xpr1, Yipf2, Yme1l1, Ythdf3, Ywhaz, Zbtb18, Zbtb44,
Zeb2, Zfand3, Zfc3h1, Zfhx4, Zfp143, Zfp280d, Zfp292, Zfp366, Zfp367, Zfp36l1, Zfp36l2, Zfp407, Zfp518b, Zfp608, Zfp655, Zfp800, Zfp943, Zfpm2, Zmpste24, Zmym4, Zmynd11, Zmynd15, Zmynd8, Zswim2, Zup1

Regulator: mmu-miR-590-3p
